HO-1-U-1
Homo sapiens, Harmonizome dataset COSMIC Cell Line Gene Mutation Profiles

A immortal human mouth-derived cell line cell that has the characteristics: Human cell line derived from squamous cell carcinoma at mouth floor. TKG0455(Deposited from Tohoku Univ.). (Cell Line Ontology, CLO_0051384)

Set type: cell line
Association: gene-cell line associations by mutation of gene in cell line
Measurement: gene mutation by data aggregation

Genes (593):
POU5F1B, ERBB4, COL4A2, SEC14L6, RGR, ZDHHC6, FRYL, DIPK1B, ARHGEF11, MIOX, ARHGEF7, PRSS35, CPNE6, USP38, ASB10, SNRPA, DENND4A, DCDC1, SLC5A9, FNDC1, CHFR, PRMT6, EEF2KMT, P4HA1, TNKS2,
MUC19, TTLL8, FLRT1, PRR22, MPHOSPH8, SECISBP2, THSD1, FXR1, AADAC, PPP1R26, ADAM28, GTF3C6, KDM4D, COG4, CEP170, NAMPT, MPV17, MYBPC1, ZNF385B, DVL2, SNX15, PCSK2, BRIP1, OTUD4, GRM7,
KIF5B, OR5F1, ITGB2, GABPB2, WDR27, MTCL2, AIFM3, VRK3, S100A11, SPTBN1, VCAN, USP37, HEATR1, RPS6KA6, HEPH, CNTNAP1, GPR146, ZBTB39, EPPK1, ZNF263, FLNC, CCDC141, ZNF85, SULF1, CIBAR1,
PRDM2, R3HDM1, SEMA3C, MASTL, KCNH1, PKP1, GPC5, CHST12, SIGMAR1, HIF3A, ADAM2, ANKRD30B, HYDIN, ADAMTS6, AQP7, DDX41, ESYT2, RTN1, LYPLA2, SECISBP2L, DIDO1, ATP13A1, WDR87, KIAA1549, ECHDC3,
MED13, AGBL3, MUSK, GALR2, GRM6, LRWD1, MGAM, TNPO3, MROH1, DNAH3, ICAM3, ZNF79, CAPN2, TPRA1, TDRKH, SETD1A, FRG1BP, RETSAT, FER1L5, SHPRH, ABCA4, USP35, DAPK1, MTMR11, IDH2,
LAMA1, ATG16L1, ARNT, TMEM190, ALOX15, TKTL1, SNX14, ASTN2, STC2, DSCAML1, FHIP1B, LLGL1, PPFIA1, STK16, CPN1, DCT, SYCP2L, GPR132, DGKE, FTH1P19, SLC22A2, MUC5B, ENDOU, AP3D1, NGLY1,
THSD4, TMPRSS9, REG1A, PGAM4, USP48, MYO1C, NMT2, KLF17, ZNF77, POGZ, DPYSL3, SHANK2, TEX10, NBPF10, CUBN, SYTL3, MKS1, AURKA, PRDM10, HLA-DQB1, ANKDD1A, RNASEH2A, DNTT, ROS1, TSKU,
PRSS16, SLC34A2, NUDCD2, DNAH17, ABL1, PCDHGA10, ITGB4, LOXHD1, NAV2, GGN, PTPRC, DPP9, DMXL1, ENTREP1, ABCG8, THRB, SESTD1, XKR3, UPF3A, PARP4, VSTM4, TP63, VCX3A, HKDC1, PARP8,
MAGEA3, ZNF548, OR10Z1, SERINC3, GET4, CDNF, FAM180A, DYSF, TAL1, EBF4, DCHS2, DDX11, ITGA10, ANK1, RAB3IP, CCNYL2, AKAP13, ILDR1, DPYSL4, TTN, SHC4, CNPPD1, ZNF215, PPFIBP1, MSRA,
ANO4, GNPTAB, BTC, FAM193B, ARHGAP30, IGSF9, FANK1, THNSL1, CEP250, DISP2, GRM3, MLLT10, MLIP, ZKSCAN5, PCNT, CPB1, MYO3A, HTR3C, OTOF, MDGA2, SMAP2, OVOL2, RDH11, MYO15A, RNF17,
CDKL5, MIB2, NBAS, ZNF708, NUTM2B, CSMD1, DMD, CDK13, PNPLA3, FRG2C, COL6A6, ZNF600, PDPN, MME, FAM53A, SYMPK, FTO, PSKH2, TMEM67, LGR4, JAKMIP1, PARVG, MS4A4E, ZNF28, NSD3,
TBC1D31, FMNL3, SKIC3, TP53, VWA2, CHD1L, ITIH5, MMEL1, UBQLN3, THSD7A, MYO1G, ZFPM2, SYNM, BRINP2, ZNF714, TENT2, CHST8, ZSWIM2, DNAJC5G, ATP1A4, TYR, TPO, OR4C16, CFTR, ERN1,
PDGFB, ATP2A1, EYS, MDC1, SYTL4, F8, ARHGEF17, SLC60A2, TMEM139, ADAM7, TRAPPC10, MAP1LC3B2, ADAP2, GRIN2B, CC2D1B, PDE4DIP, USP34, CLSTN3, CHRM3, MEMO1, TTLL7, ACAT1, CCDC121, EML2, MAN1A2,
KRABD5, KIR3DL2, PTRH1, UGGT2, NFATC3, WDR18, SYNE2, PRAMEF1, CD109, PTPRS, SEPTIN14, FAF2, SND1, SLC24A4, SLC33A1, SCO2, HOOK2, IFIT5, CABIN1, MLANA, COL5A1, MYO6, PTPN13, FGFR4, SLC26A4,
PLCB1, CCDC137, KHDRBS3, NEB, C1S, RFLNB, PROM1, CRIM1, SF3B3, UBL7, SUMO3, PDZRN3, TGM1, OR8J3, POLG, NLN, HRH2, CTNNA3, TCP1, D2HGDH, BSN, VPS37C, SERPINI2, MYO10, HP,
PAPPA2, SRC, PSEN1, MYO7B, CFAP65, MUC5AC, ZC3H3, GPR180, TCHH, SLC20A1, PHYKPL, CPEB4, PDZD2, CCDC68, FLG2, NEK2, SUN1, TRIP12, ORC4, GLDC, CPEB3, OXCT1, ZNF331, PSD4, TNRC6B,
MCM9, BPHL, ABCC8, COQ10B, USH1C, ZIC4, VSIG10, EP300, NKX2-6, SRBD1, TRIM51, PBX1, CPNE5, SELENOP, PIP4K2A, ARHGAP42, FTSJ3, WDR24, TRIOBP, UGT8, TENM1, KLHL30, PPIA, DAB1, ZNF507,
PDE11A, BMS1, CCDC40, CYP2F1, ZNF778, IGFL2, SZT2, SEMA6C, ARHGAP15, SLCO6A1, KRT17, ENG, FAT1, SP7, PLEKHH3, EREG, KLF16, KCNK13, SNX19, NPAS2, OR4C5, SLC39A9, ANGPTL5, CDK19, PDGFA,
ALG11, TUB, FGFR1, ELP1, CLECL1, HNRNPH3, SEL1L, DIP2B, OR8U1, CNKSR3, ZNF208, DNAH11, TIMP1, NEO1, CEP350, COLQ, OSBP, TENT5D, KIF13A, MYOF, NYNRIN, ZNF658, DDX1, RAB26, NFE2L2,
EML5, FOLH1B, NYAP2, ALDH16A1, AUH, USP54, APBB1IP, MBIP, IFT70B, PKIB, PHKG1, KCNJ1, RERE, OR6K2, TF, ELOVL2, RICTOR, ATAD5, KLHL6, IRAK2, PTCH1, PPP1R13B, TCEA2, SEMA6D, RPA1,
UBR7, LDHA, IFT27, NTPCR, CDKN1B, UNC5D, MTNR1B, GDF6, DAW1, SLC25A2, WDR81, CASR, DOCK4, SACS, BBS2, BCO2, PPP1R9A, OR52H1, IL2RB, CHRNB4, ADGRL4, RHPN2, ATP8A1, AHNAK2, ADGRF1,
FOCAD, ACTL8, DGKD, AMIGO3, FANCM, TAF5, IL17REL, SLC6A19, CAPN9, FRG1, MTUS2, ZNF534, CERCAM, GRAMD1B, REPIN1, MYO5A, NUP155, FGD1, LTBP2, MYH1, UBALD1, ANKRD27, LTN1, SNRK, KEAP1,
STAB2, TNFRSF21, STK17B, TBL2, DDX42, ACBD6, RBM22, SLC30A6, ZNF99, ATXN3, RAD51, CRLF1, TECTA, PARPBP, TBX5, ZNF816, ERBIN, FASTKD2, TENM4, CACNA1B, SLIT1, LRRC18, GJB2, HRNR, SNCAIP,
LRIG2, CEP126, KCNK4, TMEM59, CRISPLD1, ADORA2A, TXNIP, FAM114A1, KMT2D, PSMB11, ARHGDIB, PTPRQ, UNC79, VWF, ELAVL3, OR4A13P, OR5L1, USP40
